microRNA set: membrane organization (GO:0061024)
Species: Rattus norvegicus
Database: miEAA, GO Annotations indirect mature

microRNAs (1):
rno-miR-7a-5p
